microRNA set: mmu00860 Porphyrin and chlorophyll metabolism
Species: Mus musculus
Database: miEAA, miRWalk Pathways mature

microRNAs (4):
- mmu-miR-122-5p
- mmu-miR-149-5p
- mmu-miR-24-3p
- mmu-miR-30e-5p
